# positive regulation of interleukin-17 production

Organism: Bos taurus
Source: Gene Ontology annotations
Aspect: biological process
Evidence codes: IEA electronic annotation; ISS sequence or structural similarity

Any process that activates or increases the frequency, rate, or extent of production of any member of the interleukin-17 family of cytokines.

Genes annotated directly (2):
- PHB1 (prohibitin 1): involved in, ISS
- TGFB1 (transforming growth factor beta 1): involved in, IEA; ISS

Genes annotated directly: involved in, IEA (9):
CARD9, IL15, NR1H4, IL23A, LY9, NOD2, IL12B, IL2, IL21

Identifier: GO:0032740
Synonyms: positive regulation of CTLA-8 production; positive regulation of Cytotoxic T-lymphocyte-associated antigen 8 production; positive regulation of IL-17 production; up regulation of interleukin-17 production; up-regulation of interleukin-17 production; upregulation of interleukin-17 production
Parent terms: is a positive regulation of cytokine production; is a regulation of interleukin-17 production
Regulates: positively regulates interleukin-17 production
